Organism: Homo sapiens
Source: Harmonizome dataset DGIdb Drug Targets 2026
Set type: drug
Association: protein-drug associations by data aggregation and curation
Measurement: association by data aggregation

Genes (10):
- FGF22 (fibroblast growth factor 22)
- ALPI (alkaline phosphatase, intestinal)
- ALPL (alkaline phosphatase, biomineralization associated)
- RACGAP1 (Rac GTPase activating protein 1)
- GLS (glutaminase)
- WRN (WRN RecQ like helicase)
- POLH (DNA polymerase eta)
- FEN1 (flap structure-specific endonuclease 1)
- POLI (DNA polymerase iota)
- TP53 (tumor protein p53)

Set: THUNBERGINOL B
Link: https://dgidb.org/results?searchType=drug&searchTerms=THUNBERGINOL B
